microRNA set: Sap30l
Species: Mus musculus
Database: miEAA, miRTarBase mature

microRNAs (1):
- mmu-miR-190a-5p
